Compounds and their targets, Probes & Drugs
Organism: Homo sapiens
Each line gives the genes, then the name.

SCN9A (biochemical pActivity 5.76; cellular pActivity 5.76) -> PD190094
SCN9A (biochemical pActivity 5.76; cellular pActivity 5.76); SCN10A (biochemical pActivity 6.18); SCN5A (biochemical pActivity 4.82; cellular pActivity 4.82) -> PD191856
SCN9A (biochemical pActivity 5.77) -> PD190200
SCN9A (biochemical pActivity 5.77) -> PD190895
SCN9A (biochemical pActivity 5.77) -> PD191030
SCN9A (biochemical pActivity 5.77) -> PD191500
SCN9A (biochemical pActivity 5.77; cellular pActivity 5.77) -> PD189862
SCN9A (biochemical pActivity 5.77; cellular pActivity 5.77) -> PD191766
SCN9A (biochemical pActivity 5.77; cellular pActivity 5.77) -> PD192125
SCN9A (biochemical pActivity 5.77; cellular pActivity 5.77) -> PD192137
SCN9A (biochemical pActivity 5.77; cellular pActivity 5.77); SCN5A (biochemical pActivity 4.72; cellular pActivity 4.72) -> PD192196
SCN9A (biochemical pActivity 5.78) -> PD190642
SCN9A (biochemical pActivity 5.78); NTRK1 (biochemical pActivity 6.89) -> PD189660
SCN9A (biochemical pActivity 5.78; cellular pActivity 5.78); SCN5A (biochemical pActivity 4.72; cellular pActivity 4.72) -> PD190215
SCN9A (biochemical pActivity 5.79; cellular pActivity 5.79) -> PD190107
SCN9A (biochemical pActivity 5.7; cellular pActivity 5.7) -> PD190434
SCN9A (biochemical pActivity 5.7; cellular pActivity 5.7) -> BIIB-095
SCN9A (biochemical pActivity 5.7; cellular pActivity 5.7) -> PD191531
SCN9A (biochemical pActivity 5.7; cellular pActivity 5.7) -> PD192375
SCN9A (biochemical pActivity 5.7; cellular pActivity 5.7); KCNH2 (biochemical pActivity 7.3); SCN5A (biochemical pActivity 5.85; cellular pActivity 5.85) -> PD190333
SCN9A (biochemical pActivity 5.7; cellular pActivity 6.2); SCN5A (biochemical pActivity 6.19; cellular pActivity 6.3) -> PD191701
SCN9A (biochemical pActivity 5.8) -> PD189529
SCN9A (biochemical pActivity 5.8) -> PD190750
SCN9A (biochemical pActivity 5.8) -> PD190894
SCN9A (biochemical pActivity 5.8) -> PD191028
SCN9A (biochemical pActivity 5.8) -> PD191029
SCN9A (biochemical pActivity 5.8) -> PD191162
SCN9A (biochemical pActivity 5.8) -> PD191281
SCN9A (biochemical pActivity 5.8) -> PD191384
SCN9A (biochemical pActivity 5.8) -> PD191385
SCN9A (biochemical pActivity 5.8) -> PD191386
SCN9A (biochemical pActivity 5.8) -> PD191498
SCN9A (biochemical pActivity 5.81) -> PD189673
SCN9A (biochemical pActivity 5.81; cellular pActivity 5.81) -> PD192322
SCN9A (biochemical pActivity 5.82) -> PD190578
SCN9A (biochemical pActivity 5.82) -> PD190749
SCN9A (biochemical pActivity 5.82) -> PD191280
SCN9A (biochemical pActivity 5.82) -> PD191496
SCN9A (biochemical pActivity 5.82) -> PD191497
SCN9A (biochemical pActivity 5.82; cellular pActivity 5.82) -> PD189830
